positive regulation of cell growth (GO:0030307)
Caenorhabditis elegans, WormEnrichr library GO Biological Process GeneRIF Predicted zscore

Set type: genes predicted for the term from their co-expression with genes already linked to it

Genes (200):
phkb-1, mdt-17, gap-3, dock-11, ZK688.5, daf-2, Y48G1C.8, par-1, lat-1, mask-1, attf-3, unc-33, scpr-1, npp-14, cogc-1, adpr-1, ptc-1, dhhc-8, zyg-9, F56C9.10, rabx-5, C10G11.6, ppk-3, hgap-2, B0511.12,
ubr-5, ztf-20, cbp-1, pole-1, magi-1, tsct-2, sma-9, lin-13, par-3, F28C1.3, nte-1, pqn-20, rbc-1, W07E11.1, gex-3, chc-1, ints-1, Y38C1BA.1, fhip-1, ttc-7, mig-38, unc-26, vps-54, unc-16, vps-15,
rme-8, fzr-1, lst-6, Y71H2B.8, B0546.3, unc-40, apc-17, scc-2, vps-50, K10C3.4, reps-1, ced-1, tub-2, Y92H12BR.3, eel-1, hmp-2, Y56A3A.2, daf-4, mnk-1, lrp-2, dip-2, F26F2.7, bris-1, M03C11.3, rde-12,
ikke-1, atg-9, marc-6, pis-1, tra-2, taf-6.2, let-765, snf-6, trpp-9, maco-1, tftc-1, pqn-87, xpd-1, sur-2, lin-41, daf-8, W04A8.6, pod-1, tat-5, fnip-2, phka-1, C01F1.6, pipp-4P, ten-1, skn-1,
pad-1, gsox-1, sel-2, npp-3, K03H1.11, hex-3, let-526, slmp-1, pezo-1, cnk-1, sam-10, bltp-2, cip-2A, sax-2, inpp-4B, wve-1, rict-1, snx-13, ssl-1, vps-11, F54B3.1, alkb-8, mrck-1, src-1, Y71G12B.13,
mtm-3, psme-4, arid-1, set-16, tcer-1, unc-71, M106.2, Y41D4B.4, par-4, kin-4, rpm-1, wnk-1, trr-1, plx-1, cand-1, hum-1, gld-4, sax-7, top-3B, T24B8.7, nhl-2, let-363, larp-1, magu-1, ama-1,
pde-2, znf-236, T09A5.4, gei-8, F41H10.3, vab-1, cam-1, hecd-1, csk-1, npp-12, mlst-8, tbc-9, let-711, Y71F9B.6, gck-4, cept-2, Y50D7A.8, egl-27, M01B12.4, dgk-4, zfr-1, epg-5, gldi-3, zfp-1, mel-28,
sqv-6, wdfy-3, lin-59, ilcr-2, depd-5, tbc-14, Y39A1A.22, dagl-2, tmem-131, rin-1, Y71G10AR.4, cmtr-1, snrp-200, phkg-1, nxf-1, rbc-2, rig-4, sdc-3, lin-36, sinh-1, hpo-11, crml-1, Y56A3A.16, tol-1, mtm-10
